vascular process in circulatory system
Rattus norvegicus, Gene Ontology annotations

A circulatory process that occurs at the level of the vasculature.

Identifier: GO:0003018
Synonyms: vasculature process
Parent terms: is a circulatory system process
Child terms with annotated genes: vascular transport (28); regulation of vascular permeability (57); blood vessel diameter maintenance (220)
Aspect: biological process
Evidence codes: IEA electronic annotation; ISO sequence orthology

Genes annotated directly (4):
- Nos3 (nitric oxide synthase 3): involved in, IEA
- Trpv1 (transient receptor potential cation channel, subfamily V, member 1): involved in, IEA
- Trpv4 (transient receptor potential cation channel, subfamily V, member 4): involved in, IEA
- Abcc9 (ATP binding cassette subfamily C member 9): acts upstream of or within, ISO

Further genes annotated to more specific terms (289):
S100a1, Comp, Stub1, Mfsd2a, Bcr, Gclm, Add3, Adra1d, P2rx4, Tgfb1, Fga, Slc5a1, Nr3c1, Fabp5, Ptk2, Gclc, Htr1b, Ppard, Icam1, Cps1, Hspa1a, Alox5, Ptger3, Mrgprd, Vegfa,
Pde2a, Ifnb1, Ednrb, Zg16b, Slc5a6, Alb, Itga9, Ece1, Ptpn11, Ehf, Uts2r, Trpc1, Map2k1, Tjp2, Adora2a, Capn1, Cav1, Sell, Slc16a2, Abl1, Slc27a4, Dbh, Mkks, Mir138-2, F2rl1,
Mir29b-3, Prkg1, Manf, Slc6a4, Calca, Mgll, Hrh1, Tbxa2r, Apoe, Mir29b1, Klf2, Vstm4, Rgs2, Ace, Cx3cl1, Pecam1, Fgfbp3, Snta1, Abcg3l4, Oxtr, Adrb1, Mir29a, Crp, Abcb1a, Sod3,
Bbs2, Avpr1b, Gja1, Slc22a2, Ocln, Prkaa1, Ramp2, Rock1, Adora2b, Slc22a1, C3, Serpinf2, Scpep1, Ins2, C2cd4a, Scnn1b, Slc8a1, Mylk, Trpm4, Npr3, Cysltr1, Avp, Lep, Mir23a, F2r,
Dusp5, Cbs, Mir138-1, Per2, Svep1, Npr1, Kng1, Rock2, Cacna1g, G6pd, Ctnnbip1, Slc1a5, Ptprj, Plec, Shc1, Sirt1, Oxgr1, Hspa1b, Htr1d, Lrp1, Sod1, Ptger2, Tbxas1, Kat2b, Agt,
Flvcr2, Adrb2, Abcg2, Atg5, Adcy6, Kcnj8, Slc22a5, Egfr, Faah, Foxc1, Abcg3l2, Ptgir, Dock5, Wdr35, Ager, Gbp6, Slc2a1, Hmgcr, Myl9, Adm, Ceacam1, Src, Plvap, Adra1b, Kdr,
Akt1, Ptgs2, Grk2, Adra2c, Irag1, Abcc2, Adrb3, Tacr2, Amot, Kcnmb1, P2ry1, Gper1, mt-Co1, LOC134486712, Sh3gl2, Cdh5, Gpx1, Avpr2, Bmp6, Plekha7, Ahr, Ptgdrl1, Agtr2, Zdhhc21, Htr7,
P2ry2, Adcyap1, Bdkrb2, Mir29b2, Ext2, Ptgis, Rap1gds1, Avpr1a, C2cd4b, Edn3, P2rx1, Slit2, Mmp2, Adra1a, Atp2b1, Mtnr1b, Spry1, Zeb2, Abcc8, Edn2, Ccl4, Kcnma1, Calhm5, Flt1, Mas1,
Adra2b, Olr1, AABR07006724.1, Kcna5, Adora1, Casr, Abcb1b, Cacna1c, Ptp4a3, Adra2a, Angpt1, Smpd3, Rbfox2, Ptgs1, Chrm3, Tacr1, Pla2g6, Cftr, Uts2, Smtnl1, Fbn1, Cldn5, Trpa1, Foxc2, Il18,
Esr2, Bmpr2, Mir21, Ednra, Edn1, Gch1, Asic2, Cd36l1, Htr2b, Npy1r, mt-Co2, Rhoa, Itga4, Abcc1, Hif1a, Dock4, Nos1, Htr2a, Drd5, Agtr1b, Ptprm, Cd38, Pde5a, Tnf, Mir153,
Scarb1, Sod2, Hrh2, Htr1a, Atp1a2, Akap12, Itga1, Slc27a1, Chga, Arhgap42, Tjp1, Klk1c9, Acta2, Itgb1, Prkcq, Itgb1bp1, Fgg, Gja5, Ucn, Agtr1a, Abr, Grip2, Fam3a, Ext1, Fgb,
Pde3a, Arhgap35, Drd1, Gpr4, Ptgdr, Uts2b, Plod3, Ddah1, Htr2c, Slc2a3, Cd36, Cxcr2, Fermt2, Gucy1a1
